Disease: Pemphigus Vulgaris
Species: Homo sapiens
Database: DisGeNET, all sources
UMLS: C0030809
Class: Disease or Syndrome

Score 0.3 or more (2):
- C3 (complement C3)
- DSG3 (desmoglein 3)

Score 0.1 to 0.3 (8):
HLA-DRB1, CYP21A2, DSG1, NOTCH4, WHR1, HCP5, RBM45, TSBP1-AS1

Score below 0.1, mostly text-mined (105):
- HLA-DQB1 (major histocompatibility complex, class II, DQ beta 1)
- HLA-DQA1 (major histocompatibility complex, class II, DQ alpha 1)
- IL6 (interleukin 6)
- ST18 (ST18 C2H2C-type zinc finger transcription factor)
- HLA-A (major histocompatibility complex, class I, A)
- COL17A1 (collagen type XVII alpha 1 chain)
- MAPK14 (mitogen-activated protein kinase 14)
- DSP (desmoplakin)
- HLA-B (major histocompatibility complex, class I, B)
- HLA-C (major histocompatibility complex, class I, C)
- IL10 (interleukin 10)
- MAPK1 (mitogen-activated protein kinase 1)
- TAP2 (transporter 2, ATP binding cassette subfamily B member)
- TNF (tumor necrosis factor)
- MS4A1 (membrane spanning 4-domains A1)
- CD86 (CD86 molecule)
- CTLA4 (cytotoxic T-lymphocyte associated protein 4)
- EGFR (epidermal growth factor receptor)
- EPHB2 (EPH receptor B2)
- IFNG (interferon gamma)
- IGHG3 (immunoglobulin heavy constant gamma 3 (G3m marker))
- PLG (plasminogen)
- CD163 (CD163 molecule)
- PTPN22 (protein tyrosine phosphatase non-receptor type 22)
- ICOS (inducible T cell costimulator)
- KRT20 (keratin 20)
- MIR338 (microRNA 338)
- ADAM10 (ADAM metallopeptidase domain 10)
- ALB (albumin)
- DST (dystonin)
- CASP3 (caspase 3)
- CD28 (CD28 molecule)
- CDH1 (cadherin 1)
- CDK2 (cyclin dependent kinase 2)
- CRK (CRK proto-oncogene, adaptor protein)
- DNMT1 (DNA methyltransferase 1)
- DSC2 (desmocollin 2)
- DSC3 (desmocollin 3)
- DSG2 (desmoglein 2)
- ENG (endoglin)
- EZH2 (enhancer of zeste 2 polycomb repressive complex 2 subunit)
- FCGRT (Fc gamma receptor and transporter)
- FLNB (filamin B)
- GEM (GTP binding protein overexpressed in skeletal muscle)
- NR3C1 (nuclear receptor subfamily 3 group C member 1)
- HDAC2 (histone deacetylase 2)
- HLA-DRA (major histocompatibility complex, class II, DR alpha)
- HLA-G (major histocompatibility complex, class I, G)
- HSP90AA1 (heat shock protein 90 alpha family class A member 1)
- IGHA1 (immunoglobulin heavy constant alpha 1)
- IL1A (interleukin 1 alpha)
- IL1RN (interleukin 1 receptor antagonist)
- IL4 (interleukin 4)
- CXCL8 (C-X-C motif chemokine ligand 8)
- IL13 (interleukin 13)
- TNFRSF9 (TNF receptor superfamily member 9)
- IL17A (interleukin 17A)
- INS (insulin)
- KIR3DL1 (killer cell immunoglobulin like receptor, three Ig domains and long cytoplasmic tail 1)
- MIF (macrophage migration inhibitory factor)
- NR3C2 (nuclear receptor subfamily 3 group C member 2)
- MMP9 (matrix metallopeptidase 9)
- MMP12 (matrix metallopeptidase 12)
- MRC1 (mannose receptor C-type 1)
- NFKB1 (nuclear factor kappa B subunit 1)
- NR4A2 (nuclear receptor subfamily 4 group A member 2)
- SERPINB2 (serpin family B member 2)
- PLAU (plasminogen activator, urokinase)
- PRKCA (protein kinase C alpha)
- MAPK8 (mitogen-activated protein kinase 8)
- CCL17 (C-C motif chemokine ligand 17)
- CCL18 (C-C motif chemokine ligand 18)
- CCL19 (C-C motif chemokine ligand 19)
- SFRP5 (secreted frizzled related protein 5)
- SNRNP70 (small nuclear ribonucleoprotein U1 subunit 70)
- SOD1 (superoxide dismutase 1)
- SPP1 (secreted phosphoprotein 1)
- STAT3 (signal transducer and activator of transcription 3)
- SUV39H1 (SUV39H1 histone lysine methyltransferase)
- TAP1 (transporter 1, ATP binding cassette subfamily B member)
- TGFB1 (transforming growth factor beta 1)
- TP53 (tumor protein p53)
- VEGFA (vascular endothelial growth factor A)
- AIMP2 (aminoacyl tRNA synthetase complex interacting multifunctional protein 2)
- USO1 (USO1 vesicle transport factor)
- CFLAR (CASP8 and FADD like apoptosis regulator)
- MAPKAPK2 (MAPK activated protein kinase 2)
- GRAP2 (GRB2 related adaptor protein 2)
- ZEB2 (zinc finger E-box binding homeobox 2)
- RACK1 (receptor for activated C kinase 1)
- NXF1 (nuclear RNA export factor 1)
- AHSA1 (activator of HSP90 ATPase activity 1)
- POSTN (periostin)
- PKP3 (plakophilin 3)
- RPGRIP1L (RPGRIP1 like)
- SEC14L2 (SEC14 like lipid binding 2)
- RNF19A (ring finger protein 19A, RBR E3 ubiquitin protein ligase)
- POLDIP2 (DNA polymerase delta interacting protein 2)
- ATP2C1 (ATPase secretory pathway Ca2+ transporting 1)
- FOXP3 (forkhead box P3)
- MBD3 (methyl-CpG binding domain protein 3)
- NOD2 (nucleotide binding oligomerization domain containing 2)
- SPAG16 (sperm associated antigen 16)
- SUV39H2 (SUV39H2 histone lysine methyltransferase)
- DSG4 (desmoglein 4)
